Organism: Homo sapiens
Source: ChEA3 tissue library, pancreas
Content: genes co-expressed with the factor in samples of this tissue

Co-expressed genes (300):
KCNJ11 WSCD2 MTUS2 CDH22 NKX6-1 NPTX2 PTPRN MAN1C1 INSYN1 ATP2A3 TRPM3 SYT7 CYP2U1 SERTAD4BP FAM222A KCNK16 MEIS2 KCNH2 SLC25A34 MAFB CIROZ UCHL1 SLC43A2 B3GNT9 ERO1B
GRM4 RASA4 CABP7 LDLRAP1 SLC29A4 LRFN2 RASGRF1 NKX2-2 GLP1R MAPK8IP2 ABCC8 SURF4 SVOP TMEM179 CPLX2 SLC6A17 GALNT8 SNAP91 GJD2 SYT13 ROBO2 C14orf132 EDARADD RUNDC3A RTN1
PGBD5 CDK5R1 BAIAP3 MAP6 SPTB CASR MXRA7 ENTPD3 CALM1 KCNK3 RNF130 INA PTPRN2 PLCXD3 SSTR3 TRIM9 NEURL1 ACLY GCK MAPK8IP1 ABAT SYBU BARHL1 GPR158 HADH
SLC22A17 DUSP26 UBE2QL1 NR0B1 G6PC2 CERK TPPP GRM1 SH3GL2 WFS1 CELF3 SCGN CACNA1B SYP INS-IGF2 SLC30A8 SCG3 HAPLN4 STX1A CRMP1 TOLLIP TSPYL5 PFKFB2 SCRT1 VPS37A
OLFM2 APLP1 FMN2 ADCY1 KCNMA1 LRRC10B SNX29 PDE4DIP KIF5C CAMKK1 TMEM63C DGKB PDE8B KNDC1 PCSK2 KIRREL3 PAX6 OLFM1 PNMA2 LRRTM3 ADCYAP1 JAKMIP1 SSTR4 AACS ANKH
TSHZ1 SLC4A10 SLC16A9 GRIA4 FAM174B APBA1 WNT4 CHRNB2 PNMA8B SIX2 DLG2 NRCAM CD99 RPH3AL TSPEAR SORL1 SLC8A2 MGAT4A TCERG1L SCD5 RAP1GAP2 CAMK2B PPM1H HHATL SLC7A8
MAPRE3 TXNDC15 DZIP3 LAMP1 RTN4RL1 EMC10 FFAR1 SLC2A2 BMP5 CTNNA2 NDFIP1 AP3B2 SMPD1 TSPY23P KLHDC8A NOL4 ATP6V1B2 TMEM132B SLC17A6 INSM1 TXLNA TMEM132E PARM1 CNP PRRT3
AC010980.2 TERF2IP CDIP1 SUSD4 TRIM2 MYO1D DIRAS2 SLC4A8 ELAPOR1 MYT1 GAD2 PRUNE2 INS ISL1 RIN2 PTGDR2 SMAD9 OLIG3 ARHGEF9 HMGCLL1 MAPT SLIT1 IQSEC3 TUNAR MAN1A1
KIAA1614 ACVR1C PLAGL1 CSPG4P4Y MYO3A PREPL UCN3 CNTN4 SLC9D1 AMPD2 GNG2 VWDE NECTIN3 SLC29A4P1 NLRP1 TUSC3 VOPP1 RCAN2 RPH3A NEXMIF TTC39A RXFP3 PLCL2 PDX1 RAB9B
CCR8 TMOD2 MYT1L NAP1L3 CREBL2 SEC11C RP11-427G18.1 RP11-738O11.13 ATRNL1 P2RY1 SHISA6 AMACR ANKRD34C ANO5 RP11-61L23.2 PSD CAND2 RRAGD CD200 PPM1L PELI3 CAPN13 LRP11 TPD52 RTL5
AC010141.4 PPM1E TMEM108 HDAC5 CADPS FAM197Y8 DIP2C APBB1 DRD5P2 MAST1 MNX1 AMER3 CFC1 FANCF NUDT9 NDRG4 SIPA1L2 SPTBN4 ARVCF MRGPRE HCN4 PEBP1 SEZ6L2 VWA7 FBXL16
SNCB ATP6V0E2 CNIH2 TMEM59 TMX4 EPB41L3 AMIGO1 EIF4A2 PCARE HCFC2 APH1B RP11-347H15.6 ABCA3 TPPP3 GRIN2A ARHGAP44 CRHR2 SGSM1 NAPA TNFRSF11A TMCC3 HAP1 FSTL4 NFASC OTULINL

Transcription factor: MAFA (MAF bZIP transcription factor A)
